Compound: BB-1101
Species: Homo sapiens
Database: DSigDB
Evidence: Therapeutic Target Database

Inhibitor (4):
MMP1, MMP2, MMP8, MMP3
